# FAM131A

Organism: Homo sapiens
Source: miEAA, NPInter mature

microRNAs (4):
hsa-miR-141-3p hsa-miR-192-3p hsa-miR-200a-5p hsa-miR-215-5p
